Organism: Homo sapiens
Source: Harmonizome dataset HMDB Metabolites of Enzymes
Set type: metabolite
Association: protein-metabolite associations by manual literature curation
Measurement: association by literature curation

Genes (77):
PLA2G4C, PLA2G6, PEMT, SGMS1, PEBP4, ATP8B4, PLCD3, PLA2G2C, LCAT, ATP10B, PLA2G4B, PLA2G4E, ATP8B1, PLA2G5, ATP11B, PEBP1, CEPT1, CHKA, PLA2G2D, ATP8B3, LYPLA1, PTDSS1, PLA2G4F, MOGAT2, ATP9A,
PLB1, LPCAT2, LPCAT3, ATP10A, SCGB1A1, PLSCR4, PLSCR3, PLA2G2F, PCYT1A, CHPT1, PITPNM2, PLA2G3, PITPNM1, PLA2G4D, PLA2G10, ATP11C, PCTP, PLTP, ARFGAP1, PITPNB, ATP8B2, PLD3, SGMS2, PLSCR5, LYPLA2,
PITPNA, ATP11A, ATP8A1, PLA2G2A, PLD2, PLA2G1B, PLA2G12A, PLD6, ABCB4, PLD4, PLSCR1, LRAT, APOA5, PLSCR2, ATP10D, PLA2G12B, PNPLA6, CLC, BDH1, PLA2G15, LPCAT1, PLD1, PCYT1B, PLA2G2E, PITPNM3,
ATP8A2, PLA2G4A

Set: PC(18:1(11Z)/22:0)
Link: http://www.hmdb.ca/metabolites/HMDB08084
